Organism: Homo sapiens
Source: ChEA3, Enrichr query co-occurrence library
Content: the 300 genes that most often appear with the factor in gene lists submitted for enrichment analysis

Co-occurring genes (299):
CSTB, FOS, ATF3, LAD1, FZR1, CLDN4, GRHL3, AURKB, EGR1, FOSL1, ESRP1, ELF3, REXO2, KLF4, RAB25, TINAGL1, DSP, NECTIN4, IRF6, KLF5, CDKN1A, HOOK2, SULT2B1, GJB2, EHF,
GRHL2, CLDN7, HOOK1, EPN3, CHEK2, LYPD3, BHLHE40, GDF15, PMAIP1, TACSTD2, VSIG2, ST14, PRSS8, MAL2, AP1M2, EPHA2, GRB7, ALDH1A3, GRHL1, NCOA3, FGFR3, S100A11P1, PRDM1, EGR2, PTP4A3,
FOSB, PPL, TGM1, JUN, FADS1, JUNB, CGN, PERP, SPINT1, ZFP36, ZNF750, HBEGF, LAMC2, DDIT4, CXCL10, PKP3, CEBPA, LIF, AQP3, ERBB3, DSC3, ID1, ADM, GPRC5A, CELSR1,
BICDL2, TMPRSS4, MELTF, TNFAIP3, GATA3, KRT8, EPCAM, FGFBP1, KRT19, WNT4, CASZ1, TMEM45B, SOCS3, MYO5B, PITX1, FOSL2, KLF6, EGR3, DUSP12, KRT18, PPP1R15A, GADD45B, MAFB, CA2, ESRP2,
PRXL2A, SGK1, IL1RN, PRSS22, LOXL2, CLDN1, OVOL2, EPS8L1, IRF1, ETS2, JUP, FOXQ1, DUSP5, ERRFI1, TRIM29, SLC2A1, SLPI, EDN1, KRT7, SOX9, SACK1F, CRABP2, BTG2, PKP1, NR4A2,
RHOV, CDH15, FOXA1, GALNT3, IGFBP3, PCDH1, SERPINB5, TRIB1, IER3, PLPPR3, FXYD3, KRT17, KLK10, FGFR1, BCL11B, TFAP2C, EFNA2, EFNA1, KRT23, NR4A1, KRT80, MMP9, CPA4, HES2, MPZL2,
BSPRY, DDR2, RRAD, OCLN, GATD3, TUFT1, CRYBG2, PHLDA2, MXD1, PGF, DLEC1, MYC, MAFF, FANCA, PXDN, NUPR1, CDC50B, MYH7B, BMP7, THBS1, EREG, PTGS2, DPP4, MRTFA, CLDN3,
MARVELD3, BCL11A, RIPK4, TFAP2A, PROM2, SLC7A8, EPHB3, SDC1, CDCP1, MACC1, PPP1R1B, OASL, SCNN1A, SPRR1A, TGFA, HOPX, SPINT2, ATP2C2, TFCP2L1, PLK3, ICAM1, PHLDA1, LGALSL, CHD6, NRARP,
CCN1, AREG, MAPK13, SERPINB8, SLC7A11, TJP3, OSER1, CEBPD, CYP1B1, MLF2, STAT1, EPHA1, SACK1B, PLAU, FA2H, CBLC, ANKRD22, SLC7A5, DUSP6, RASEF, DMKN, CEBPB, TUBA4A, LSR, COBL,
CXCL1, LY6D, NFKBIZ, LMNA, TNC, CHAC1, SDC4, NFKBIA, NDRG1, LAMB3, BARX2, LONP1, NGEF, HHAT, DLX3, ITGB4, GPNMB, GJB3, SOX4, F11R, SEL1L3, SPRY4, CNTN1, ESPN, SERPINE1,
F2RL1, PLK2, CDC42BPG, ZC3H12A, NOTCH1, HMOX1, SP6, LRIG1, RBM47, HSPB1, CXCL8, DUSP2, CXCL2, MAP3K8, WNT7B, POLR1G, HAS3, EVPL, IGSF9, ASS1, TNFSF10, CRB3, ITM2C, CCND1, RGS16,
BMP2, TMEM54, MECOM, RAB11FIP4, NR1D1, GPX2, SLCO4A1, S100A8, IRS2, MMP25, MSX2, AHNAK, SERPINB2, RGS2, PLEKHG6, NAV2, NTN1, COL1A1, VDR, NOTCH3, ALDH3B2, LFNG, B3GNT3, CSRNP1

Transcription factor: OVOL1 (ovo like transcriptional repressor 1)
